Organism: Xenopus tropicalis
Source: Gene Ontology annotations
Aspect: biological process
Evidence codes: IBA biological aspect of ancestor; IEA electronic annotation

Genes annotated directly (1):
- tgs1 (trimethylguanosine synthase 1): acts upstream of or within, IEA | involved in, IBA

GO term: 7-methylguanosine cap hypermethylation
Hypermethylation of the 7-(mono)methylguanosine (m(7)G) cap structure at the 2' position of the guanosine residue to convert a mono-methylated cap to a 2,2,7-trimethylguanosine cap structure. This type of cap modification occurs on small nuclear RNAs (snRNAs) and small nucleolar RNAs (snoRNAs) and is dependent on prior guanine-N7 methylation.
Identifier: GO:0036261
Synonyms: 2,2,7-trimethylguanosine cap formation; conversion of m(7)G to m(3)G; m(7)G cap hypermethylation; TMG cap formation
Parent terms: is a RNA methylation; is a RNA capping
